# nuclear outer membrane-endoplasmic reticulum membrane network

Organism: Mus musculus
Source: Gene Ontology annotations
Aspect: cellular component
Further genes annotated only to more specific terms: 1286
Evidence codes: IDA direct assay; ISO sequence orthology; ISS sequence or structural similarity

The continuous network of membranes encompassing the nuclear outer membrane and the endoplasmic reticulum membrane.

Genes annotated directly (3):
- Nploc4 (NPL4 homolog, ubiquitin recognition factor): located in, ISS
- Rab14 (RAB14, member RAS oncogene family): located in, ISO
- Yipf5 (Yip1 domain family, member 5): located in, IDA PMID:15254263

Identifier: GO:0042175
Synonyms: nuclear membrane-endoplasmic reticulum continuum; nuclear membrane-ER network
Parent terms: is a membrane; part of endomembrane system
Child terms with annotated genes: nuclear outer membrane (35); annulate lamellae (7); endoplasmic reticulum membrane (1264); Nem1-Spo7 phosphatase complex (2)
